Organism: Homo sapiens
Source: ChEA3 tissue library, endocrine glands
Content: genes co-expressed with the factor in samples of this tissue

Co-expressed genes (300):
LALBA, UGT2B28, CALML5, CKM, C6orf58, RPL7P3, LACRT, SIX6, RP11-350D17.3, MYL11, MYH7, NEB, CRISP3, MYH2, MYH8, ZG16B, BPIFB2, AZGP1, PRR27, PIP, SPDEF, XIRP1, DMBT1, MYOM2, PYGM,
OBSCN, TCAP, TTN, KLHL41, AC005086.3, CA3, MYL1, LRRC26, JPH2, ACTA1, RPL3L, CFTR, TXLNB, BMPR1AP1, MB, CASQ2, KRT23, AC073850.6, MYOM1, RP11-766F14.2, SNRPGP4, PDLIM3, PPP1R3A, LDB3, KBTBD13,
HSPB3, SCN7A, OR5P3, EIF1AD, PADI2, PIGR, KLHL40, RP5-1092L12.2, CAPN6, PERM1, MUC7, MYO18B, FMO6P, CALML6, RP1-169K13.3, RHCG, SALL4P7, RYR1, DEFA1, FAM3D, CTD-2146O16.1, SMCO1, FGF6, CH17-472G23.4, NT5C1A,
CASQ1, RP11-250H24.6, RP11-494M8.1, OR5P2, ZP2, ASB5, FOXI1, KERA, CILP, CACNA1S, KRT4, H4C6, MYOZ2, HJV, PRH2, SMYD1, PAX7, CAV3, SPCS1, TNNC2, RYR3, RP11-1042B17.2, SGCA, AP000925.2, OR5P4P,
CSRP3, LMOD2, TNNC1, ELF5, ATP2A1, COL1A2, VGLL2, GPR137C, MUC5B, EEF1B2P8, APOLD1, MYOM3, MYH3, ZNF106, FBXO40, TNN, H4C13, RP1-206D15.5, LRRC30, SLC5A1, ANKRD2, RP11-744O11.2, CMYA5, LAMA2, APOBEC2,
COL5A2, SRL, SLC12A2, RP11-792A8.3, AC109631.1, KLK1, KRT31, MYLK2, ZFAND5, GASK1A, OR5G3, PLIN4, EHF, MFAP5, NRAP, ENO3, RP11-1029M24.4, COL5A3, MYOZ1, GLRX5, OVCH2, FOXN4, ATP1A2, TATDN2P3, KRT14,
CCL28, PDE4DIP, ADPRHL1, ARHGAP10, PRODH, MYBPC1, RP11-479I16.2, SERBP1P6, SNRPGP18, ALPI, RP3-425C14.6, LAMA3, PROM1, ITPRID1, OLFM4, RP11-18M17.1, MEOX1, PES1P2, SETP21, NET1, FEM1A, STYXL2, TIMM9P2, ANKRD23, THBS4,
PPP1R8P1, SMTNL2, MYF5, H1-3, RP11-430C7.2, CHRNG, TBX15, BEST3, COL5A1, PDE4D, ABCA10, COL15A1, EBF1, SYNPO2, RP11-795J1.2, RP11-312B8.2, MAP2K6, RP11-15J10.9, H1-5, CRACR2A, AGBL1, FTH1P24, FOXO3, PELI2, CHPT1,
ABRA, ELAPOR1, JPH1, ABCA6, CHRM3, DMD, COL21A1, PCNT, H1-2, MPZ, SUMO2P8, BHLHA15, CSPG4, TMOD4, CKMT2, SSXP10, PPP1R12B, COL6A3, RP11-208G20.3, GAS1, CHODL, MYL3, UBE2V2P4, TATDN2P2, RP11-129G17.2,
AIG1P1, TBC1D8, NFIB, RP11-203L2.3, H2AC21, ACSL1, KRT13, TRIM54, TPST2P1, SCN4A, RP11-182I10.2, TNXB, AQP7P4, DCLK1, ANK2, C1QTNF3, PDK4, TFCP2L1, ZBTB16, PCDH18, ATP6V1B1, H2AC20, SLC1A6, LGR6, CNTNAP3P2,
ELN, BIN1, LAMB1, COX6A2, AQP7P2, PPEF2, HMCN2, CDHR5, ANKRD36C, RPS27P16, APOA4, NDUFB5P2, SMPX, GS1-115G20.2, SLC25A4, AC096664.2, RP11-747H7.1, RP11-777F6.3, WNK2, FAT3, MEOX2, LOC100421166, KLF9, PIK3R1, ASCL3,
FSTL1, GRIN1, FGF10, ZSWIM1, SORBS1, LTBP1, AC005730.2, RP3-509L4.3, AC096921.2, AMOTL1, ASPN, PDGFRA, SDHAP2, ADAMTS17, CLCP1, SLCO5A1, KRT5, AC008759.1, RP11-1042B17.1, SYAP1, DUSP13B, TPM2, H2AC19, SLC25A36, RNF115

Transcription factor: IRX1 (iroquois homeobox 1)
